# FEZF1 (FEZ family zinc finger 1)

Organism: Homo sapiens
Source: ChEA3 tissue library, breast
Content: genes co-expressed with the factor in samples of this tissue

Co-expressed genes (299):
HROB, OR2AM1P, RP11-432M8.1, C11orf42, RPA2P2, OR4S2, PIGPP2, OR5D3, MIPEPP2, PRSS58, MTND6P1, AC008173.1, RP11-703P11.1, RP1-127L4.10, BMS1P21, OR10AB1P, RP11-468N14.6, MT1JP, OR4C50P, OR7G15P, OR10J1, RPS15AP7, GAPDHP34, OR2AT2P, RP11-548K12.12,
CIMIP7, OR9M1P, OR13C7, OR4C2P, MIX23P2, RP11-147B8.1, OR10J3, OR2S2, OR2M7, ATG3P1, CCDC70, UBQLN3, OR52H2P, GPR6, FDPSP6, AMELY, TAAR8, RP11-30P21.2, RCVRN, MTCO2P6, SIGLEC7, CTD-2533K21.3, DNAJC19P9, TPM3P3, RPS23P1,
RP11-125H8.1, OR4D2, KCNJ18, RP11-308N19.5, OR7G3, IGLV8OR8-1, RP11-611O2.2, USF2, CTD-2620I22.2, PTTG2, RP11-235D19.4, RP11-40H19.1, SLCO3A1, OR10J8P, OR1L6, HSPD1P14, DUSP26, C16orf90, BTF3P11, RP11-632K21.3, DLG4, RTL1, CFAP65, RP11-558F24.2, ENO4,
RP11-494M8.1, OR8T1P, OR11H4, RP11-548K12.13, SOX30, OR7E148P, LHX5, RBM17P3, OR4D1, RNF157, OR52Z1, HK2P1, RP11-735A19.2, TSKS, OR2F1, AP004289.2, OR2T34, ABHD17AP4, FSHB, RP11-747I9.1, RBM22P12, RP11-384B12.2, RP11-456N14.6, OR3A1, COX6CP2,
AC006026.9, NDUFS8, OR4D7P, RP11-265B8.5, RP11-368M16.10, KCTD8, SCN5A, CACYBPP1, RP11-560I19.2, NRXN1, RP1-142F18.2, NAB2, SLC10A4, GPR45, GJA8, OR1J1, OR52N4, EEF1A1P32, OR2D2, FOXB2, CTD-2613O8.1, GGT7, OR7C2, DUX4L4, FAM27E3,
KCNG2, C22orf31, CYP26A1, CCDC60, OR7A3P, CTD-2054N24.1, SLC16A6P1, NYAP1, NPM1P10, BRD7P2, CAMKV, SIGLEC17P, IFITM5, AC108938.5, ULBP3, RP11-178D12.2, GTF3AP1, CTNND2, RP11-452K12.6, MRPS11P1, ASIC5, RPL7P34, ZNF736P9Y, HNRNPCP3, KDM4E,
CTD-2270N23.1, CTD-2290P7.1, SYT2, CNGA2, EEF1A1P33, CACNA1I, PITPNM2, RABEPKP1, RPSAP44, PGAM1P5, AP1B1P1, R3HDM2P2, HMX3, WRAP53, NDFIP1P1, RP11-306K13.1, SPRR2B, GRIK4, PGAM2, OR10J2P, RP11-173G21.1, MTCO1P31, C1QL4, AC092573.2, RP11-69L16.5,
NPM1P17, VEZF1P1, BHLHE22, OR52K3P, OR52U1P, ARMH4, KLF7P1, CH507-210P18.3, ARMC12, FAM186B, NAP1L5, TTC9B, RP11-6L6.2, MAP2K4P1, ADRA1A, FEV, SSU72L6, CCL15, KLF16, HNRNPCP7, ACOD1, TRAV13-2, OR51D1, RP11-341A11.3, SAP18P2,
SERTM1, KLF7, SPATC1, ASXL1, OR52E8, TRPM3, AC115115.4, PRKACG, CRYBA1, OR8C1P, KCNQ4, OR2AT1P, RPL7AP6, KRTAP4-8, ZSWIM9, TGFB1, OR2T6, RP11-973N13.2, KCNMB2, RP11-134E15.2, LSM7, RP11-249L12.1, AAAS, MTCO1P6, IGHV1OR15-9,
SPRR2F, RP11-358N4.3, PPP1R2B, OR52E5, AC012497.2, AC005559.3, OR52K2, RP4-576H24.4, TCP11X3P, MT1M, CHTF8P1, AKAP3, RP11-497J7.1, SST, UNC5CL, OR11H7, MAPKAPK3, RP3-348I23.3, OR1E3, MYLKP1, EEF1A1P42, LRFN1, SALL4P1, ABCF2P1, PABPC1L2A,
NKX2-3, PAPPA2, CTD-3162L10.5, OR2T3, CD2BP2, KDM3A, RHOH, DMAC2, RP11-241F15.5, DNAI1, CA15P2, SOX14, GRIN2D, GRIN2A, RP11-401E5.2, HNRNPKP4, FRZB, ISL2, VSX2, CFL1P4, CCDC134, RPE65, AKR1B1P7, OR5AP1P, TMEM196,
VPS35P1, HCFC2, PM20D1, CHSY3, EEF1A1P27, TULP1, SIRPAP1, OR4C6, GARIN2, TARDBPP2, ATXN7L2, NTRK3, FMO6P, RXFP3, PDE11A, RPL7P20, ADAT3, SLC35H1, RP11-66N5.2, DQX1, RBM10, ABC13-47656900H15.1, ADAM1B, ZCCHC3
